Tbx3 (T-box 3)
Mus musculus, RegNetwork

Targets (6):
- Gata6 (GATA binding protein 6)
- Esrrb (estrogen related receptor, beta)
- Cdh1 (cadherin 1)
- Hdac1 (histone deacetylase 1)
- Nanog (Nanog homeobox)
- Nkx2-5 (NK2 homeobox 5)
